Usher syndrome type 1B
Homo sapiens, Alliance of Genome Resources disease annotations

An Usher syndrome type 1 that has material basis in homozygous or compound heterozygous mutation in the MYO7A gene on chromosome 11q13.

Identifier: DOID:0070655
Synonyms: USH1B; Usher syndrome type IB
Parent terms: is a Usher syndrome type 1
Evidence codes: IAGP association of genotype and phenotype; IDA direct assay; IEA electronic annotation

Associated genes (1):
- MYO7A (myosin VIIA): implicated, IAGP PMID:12112664; IDA PMID:23991031; IAGP PMID:8900236; 1 more | implicated via orthology, IEA based on Myo7a (Rno)
